ATMIN (ATM interactor)
Homo sapiens, ChEA3 tissue library, cervix

Content: genes co-expressed with the factor in samples of this tissue

Co-expressed genes (300):
RPS24, BAG2, BMI1, URI1, PTP4A2, CSDE1, KCTD20, CCDC43, FCF1P2, GCSH, RHOT1, CAPRIN1, PTPN11, CCZ1, REXO2, RABEP1, TCEA1, PAIP1, PLEKHA8P1, YES1, ABCD3, TRMT61B, EFCAB7, BNIP2, TTC3,
DCAF6, CCDC6, MRPL19, RHEBP1, PPP4R3B, GOLGA4, CFAP97, COPB1, ZKSCAN4, USO1, MSL3B, ACTR8, NAE1, LZTFL1, SSX2IP, TBCEL, PDIK1L, BOD1, SOCS5, EIF3A, MRPS30, ARHGAP21, HSDL1, MTERF3, PDCD4,
HIBADH, ZXDB, TLCD4-RWDD3, AGGF1, CIAO1, UBE2Q1, TCAIM, EIF4B, ZBTB33, C5orf24, CDYL2, ISCU, HARS2, PCMTD2, CLNS1A, TOP2B, SETD7, PABIR1, IGHVIII-44, EIF3F, FAHD1, FBXO7, TMEM263, RBL2, PGBD1,
GNPAT, ASAH2, ZMAT3, SEC31A, BRD7, FRG1GP, RDH14, GNG12, GCFC2, CNOT7, KIF5B, NADK2, AC107982.4, MAGEF1, RPRD1A, ATF1, C1QL3, GRSF1, ZZZ3, FBXO9, RB1CC1, CCDC112, PHF10, RPL5, XPOT,
MKRN1, USP39, ZNF184, EID1, RWDD4, TRIM44, CCDC54, KLHL12, FBXO28, TCFL5, VAMP7, POLR2B, SNRNP48, TWF1, SERBP1, SRGAP2D, NUDT21, EIF2A, PIERCE2, ZSCAN21, PEX19, NR1D2, GEMIN8, CCNG1, PCNPP1,
AC004967.7, SUCLG2, FHIP2A, DCAF4L2, CRLS1, CEP120, GPD1L, CFHR4, KITLG, C6orf120, CUL1, EIF2D, DHX40, BBS10, METAP2, MOSPD1, HMGN4, AK3P3, UBE2FP3, OSBPL1A, EIF3L, BRAP, LANCL1, PTP4A2P1, TAF5,
DESI2, NCBP2, RP11-577H5.1, PPP1CC, CNOT11, FAM8A1, ZXDA, AAGAB, RP11-835E18.4, AHCYL1, RIMBP3C, ROCK2, SF3A3, PHYH, OSGIN2, RASSF8, ENAH, DIS3, MTFR1, SRPK1, MAP3K7, NANOGP6, RBM17, ATP5F1AP10, EIF2B1,
GPSM2, MKRN2, PKN2, PDCD2, TNFSF4, PKDREJ, NBR1, MTA3, CILK1, DIMT1, DPH5, RP11-454L9.2, TVP23C-CDRT4, PPP2R5A, VDAC2, ZHX1, EEF1G, TASOR, PMS2, RHEBP2, RPL14, ZNF749, RNF214, MSANTD4, SH3D19,
GFPT1, GKAP1, TMEM183A, RAVER2, ZC3H11A, KCTD3, VPS54, PRKD3, TTC12, SMN2, ASB7, CTD-3199J23.6, PTPRM, DIO2, RPL4, HCCS, TSEN15, VPS45, STRADB, RBAK, RP11-536L3.4, RLIM, UCHL5, TULP3, TASOR2,
SLC25A3, RARS1, POLR2M, RP11-411B6.6, SIRT4, GLT8D1, RAD17, ATPAF1, HNRNPDL, ZFYVE9, BTBD1, ETAA1, VCF1, PRDM4, EIF2S3, PRELID3B, LUC7L2, RHOBTB1, IDH1, SENP6, PSMG1, ZNF311, ODAD2, TDRD3, EPM2A,
ZNF146, DUSP12, MRPS27, ZMYND11, AC243687.1, CTD-2319I12.10, RP11-29H23.7, GNL3, RP11-110I1.5, SOCS6, PANK3, PRKAA2, RPL36AP43, SPAST, ORC5, CCDC50, MTRF1, PDCD6IP, RP1-39G22.4, LPGAT1, EIF2AK4, TYW3, GOPC, YTHDF2, CCT8,
ARV1, CEBPG, MAGOH2P, RP11-111K18.1, CFAP36, DYNC1LI2, RRP1B, ZNF197, STK26, AC011290.5, DDX20, SLC16A6P1, YOD1, PREPL, NOXRED1, HSPA9, SMC3, HSBP1L1, FIG4, DHX40P1, ANGPT1, CDYL, FH, ZNF12, RP11-467H10.1
